# negative regulation of DNA replication (GO:0008156)

Organism: Mus musculus
Source: miEAA, GO Annotations indirect mature

microRNAs (10):
mmu-miR-138-5p, mmu-miR-19b-3p, mmu-miR-210-3p, mmu-miR-301b-3p, mmu-miR-466d-5p, mmu-miR-466f, mmu-miR-466i-5p, mmu-miR-466k, mmu-miR-466l-5p, mmu-miR-692
